Disease: X-linked spinal muscular atrophy 2
Species: Caenorhabditis elegans
Database: Alliance of Genome Resources disease annotations
Description: A spinal muscular atrophy characterized by neonatal onset of severe hypotonia, areflexia, and multiple congenital contractures associated with loss of anterior horn cells and infantile death that has material basis in hemizygous mutation in the UBA1 gene on chromosome Xp11.3.
Identifier: DOID:0111827
Synonyms: Amcx1; Arthrogryposis, X-Linked, Type I; distal AMC, X-linked; Distal Arthrogryposis Multiplex Congenita, X-Linked; infantile-onset X-linked spinal muscular atrophy; Smax2
Parent terms: is a distal arthrogryposis; is a X-linked recessive disease; is a spinal muscular atrophy
Evidence codes: IEA electronic annotation

Associated genes (1):
- uba-1 (E1 ubiquitin-activating enzyme): implicated via orthology, IEA based on UBA1 (Hsa)
